Transcription factor: MBD3 (methyl-CpG binding domain protein 3)
Species: Homo sapiens
Database: ChEA3 tissue library, liver
Content: genes co-expressed with the factor in samples of this tissue

Co-expressed genes (300):
BTBD2, REXO1, CACTIN, FAAP100, POLRMT, CTBP1, CAPN15, CTB-50L17.10, TMEM259, CSNK1G2, PPP1R12C, ZNF358, MAP2K2, TAOK2, PPP1R37, WIZ, CPSF1, MAP2K7, ZNF282, UBXN6, ZDHHC8, DCAF15, ZNF579, SH2B1, OGFR,
ZNF512B, NR2F6, DVL1, SGTA, PTOV1, PCED1A, TNPO2, XAB2, PHRF1, BRF1, RANBP3, IRF2BP1, E4F1, ZNF787, SAMD1, ZNF784, ZNF444, PIAS4, MIB2, LMF2, MED16, FBRSL1, DOT1L, TELO2, SH3GL1,
ZNF865, TYK2, PNPLA6, GATD1, FASTK, SLC38A10, SRRT, MAP3K11, SCAF1, TBC1D10B, FZR1, RTEL1, PPP2R3B, RNPEPL1, CIC, SLC12A9, CENPB, GTPBP6, PIK3R2, AGAP3, U2AF2, SSBP4, CTDSP1, PRR14, LZTR1,
BAG6, CABIN1, LRP3, ERF, ZBTB17, KLF16, NCLN, CARM1, EPN1, CAPN10, MXD4, MAP3K10, GNA11, ZFTRAF1, DUS3L, RABEP2, HDAC10, TUBGCP6, PCBP4, GGA1, LTBP3, LONP1, FBXW4, GPS1, FIZ1,
CXXC1, DOHH, ZNF768, SETD1A, SIX5, RFNG, SF3A2, ATG9A, CRTC1, FGFR4, BRAT1, STK25, KHSRP, STRN4, RAB11FIP3, RFX1, CCDC106, GIGYF1, FRS3, MED24, NISCH, TRIM28, ACAP3, SLC2A4RG, B3GAT3,
LEMD2, ZNF513, TMUB1, ZNF653, PTPN23, TLE5, PKN1, TBCD, TRMT61A, KIAA2013, MEN1, RAB11B, AP5Z1, AP2A1, INPP5E, ZFPM1, RING1, OBSL1, CAMSAP3, TIGD5, INTS1, CLASRP, MTA1, PPIL2, UCKL1,
FKBP8, TSC2, ARFGAP1, CLCN7, FOXP4, AKT2, CEP131, PACS2, B4GALT2, PATZ1, BICRA, VARS2, PIDD1, RNF40, ZNF598, TMEM94, SMARCA4, DHX34, NCKAP5L, GAK, SBF1, ZNF628, ZNF219, AP3D1, ANAPC2,
INTS11, CDC34, SYMPK, ZNF777, CC2D1A, DUS1L, PKD1, STK11, TTYH3, B3GALT6, TMEM115, TRAF7, EVI5L, RBM10, MCRIP1, ZBTB22, MZT2B, FBRS, EGLN2, ABHD17A, GMEB2, ASPSCR1, ABHD16B, RNF187, TEPSIN,
ARVCF, MTSS2, EIF3G, LRRC45, SART1, NAT14, ABCD1, H2AX, SMPD4, ATXN7L3, ALDH16A1, MEX3D, DAZAP1, RNF31, RNF208, SORBS3, RBM42, DNAJB2, HDAC5, NCOA5, NELFA, GTF2F1, PIP5K1C, ABHD8, RHOT2,
LZTS2, GAA, TECPR1, FKRP, ZC3H3, HEXD, DHX30, HSF1, AKAP8L, TNRC18, TMEM201, KMT5C, SOX12, SH3BP5L, MLLT1, RP11-958N24.1, PRR22, ARHGDIA, ERCC2, DHX16, ATF6B, GSK3A, AMDHD2, PPP6R1, KLHDC3,
SCAMP4, KAT2A, VARS1, RP11-1212A22.1, COL18A1, AXIN1, RPL28, MED25, MGRN1, PCNX3, WDR6, FBXO46, SNAPC4, CROCC, PLXNB1, PGAP6, KIF1C, WDR18, PTBP1, STX10, GNB2, VPS51, ZNF428, APBA3, SIRT6,
CCHCR1, MOGS, TBL3, SCRIB, TJAP1, INAFM1, DCTN1, EEF1D, CTDP1, PAK4, PLEKHM2, PFKL, RETREG2, APC2, HIRA, ZBTB12, CDC37, XRCC3, USF2, ATP13A1, MAZ, QARS, ANKS3, CUL7, WASH7P
